Organism: Homo sapiens
Source: Harmonizome dataset Klijn et al., Nat. Biotechnol., 2015 Cell Line Gene Mutation Profiles
Set type: cell line
Association: gene-cell line associations by mutation of gene in cell line
Measurement: single nucleotide polymorphism by microarray

Genes (190):
AGRN, AKAP13, ALDOC, ALKBH8, ALMS1, ALS2, AMN1, AMOTL1, AQR, ARHGAP5, ARPC1B, ASPM, ASXL1, ATAD2B, ATG7, ATM, ATP7B, ATXN10, B3GAT2, BIRC3, BRI3, BZW2, C1RL, C5AR1, CA5B,
CD53, CDH2, CDKN2A, CHD6, CHST3, CHUK, CNOT12, COBL, COL4A2, COL5A2, CPAP, CPNE7, CREBBP, CTSD, DGAT2, DGKZ, DLG1, DLG5, DNAH5, DNAJC13, DNAJC30, DROSHA, DSEL, EGR3, EIF3A,
EP300, EPB41L2, EPRS1, ERMP1, EXOC6B, FANCD2, FAT4, FBXO44, FNTA, FYN, GAREM2, GCN1, GTF3C4, HACD2, HEMK2, HPS6, HSPA4, HTT, IKBKB, INCENP, INTS5, IRF4, JADE1, JAK2, JPT2,
KCNA6, KCTD7, KDM4A, KDM5D, KHDC4, KIAA1549, KIF13A, KIF14, KIF4B, KLHL26, KNDC1, LATS2, LCP1, LPXN, LRBA, LRRC27, LRRC36, MATN2, MBD3, MCM2, MDH2, MDN1, MED13L, MEIOC, MFSD1,
MLLT3, MTHFD1L, MXRA8, MYO1E, MYPN, MZT2A, NCOA6, NOLC1, NOSTRIN, NR4A1, NR4A3, NT5DC1, NXN, OGFOD2, PAPOLB, PAX9, PAXIP1, PCDH10, PDCD6IP, PDLIM7, PEX6, PLXNB1, PLXNB2, PLXND1, PPIP5K2,
PRC1, PREPL, PRPF19, PRX, PTPN3, PVRIG, R3HDM1, RALGPS1, RBM12, REL, RIMS2, RNF214, ROBO1, ROBO3, SATB1, SHC1, SHCBP1, SHISA3, SIK3, SMC2, SNX29, SP3, SPAG9, STARD7, STIP1,
STK11IP, SYCP2, TAF4B, TBC1D22A, TEKTIP1, TEPSIN, THADA, TMEM115, TMEM131, TMEM203, TMEM9B, TNKS, TNRC18, TRERF1, TRIM68, TSLIG3B, TTC9, UBA3, UBE2E2, UBR5, USP15, USP34, USP9X, UTRN, VPS13C,
WHRN, ZAP70, ZBTB41, ZDBF2, ZDHHC14, ZFHX2, ZGRF1, ZNF142, ZNF236, ZNF276, ZNF324B, ZNF469, ZNF530, ZNF783, ZNF91

Set: NCI-H1703
